Gene list: GOCC_EXTRINSIC_COMPONENT_OF_POSTSYNAPTIC_MEMBRANE
Species: Homo sapiens
Database: MSigDB 2026.2.Hs, GO cellular component
Description: extrinsic component of postsynaptic membrane
Exact source: GO:0098890

Members (10):
- CTNNA2 (catenin alpha 2)
- C1QA (complement C1q A chain)
- VWC2 (von Willebrand factor C domain containing 2)
- CNKSR2 (connector enhancer of kinase suppressor of Ras 2)
- RNF10 (ring finger protein 10)
- FGF22 (fibroblast growth factor 22)
- C1QC (complement C1q C chain)
- FARP1 (FERM, ARH/RhoGEF and pleckstrin domain protein 1)
- PPP1R9B (protein phosphatase 1 regulatory subunit 9B)
- CRKL (CRK like proto-oncogene, adaptor protein)
